# preribosome binding

Organism: Pseudomonas aeruginosa PAO1
Source: Gene Ontology annotations
Aspect: molecular function
Evidence codes: IBA biological aspect of ancestor

Binding to a preribosome.

Genes annotated directly (1):
- PA4753 (hypothetical protein): enables, IBA

Identifier: GO:1990275
Parent terms: is a ribonucleoprotein complex binding
